Transcription factor: THAP4 (THAP domain containing 4)
Species: Homo sapiens
Database: ChEA3 tissue library, colon
Content: genes co-expressed with the factor in samples of this tissue

Co-expressed genes (300):
CYC1, MRPL14, LSM4, MRPL4, DCTPP1, NDUFS6, UBAC1, NAXE, TUFM, MRPL37, SLC25A10, SPR, ENDOG, STRA13, PPP1CA, PTGES2, MLST8, ELP5, POLR2G, HSPBP1, RPS19BP1, NDUFS8, ARMC6, DRG2, AURKAIP1,
KDF1, MRPL20, NDUFB7, TACO1, COX8A, MRPS26, TXN2, EXOSC4, CHMP1A, NCLN, PWWP2B, RNF126, CD320, SAC3D1, CLPP, AK2, MYG1, DTYMK, MRPS34, MRPL9, MRPS24, MRPL38, PCBD1, DCXR, ECI1,
MRPS18A, POLR2H, PSMC3, TMEM115, CISD3, TPRA1, RCE1, SSNA1, CUTA, HINT2, NDUFAF8, SLC27A4, MCRS1, POLR2L, MRPS12, NDUFB9, PRKCSH, NDUFAF3, PRDX2, BCAT2, GPS1, SLC52A2, IMP4, SLC29A2, RPP21,
SORBS3, POP7, NT5C, NDUFC1, GOT2, SCAMP3, KIF22, FDX2, MVB12A, MCAT, TRAF2, EPN3, AAMP, NOP16, MRPL41, MTFP1, ZNF768, TSR3, TTLL12, YIF1A, TOMM6, MANBAL, CLUH, MRPL18, BCS1L,
ARMC7, FBXL6, RPIA, UBE2M, SNRPF, BANF1, APRT, PSMB5, PEMT, MED24, ANAPC11, PKP3, CD151, TRMT61A, GMNN, GAS2L1, TUT1, MAP2K2, NICOL1, DPH2, GTF3C2, SF3A2, UQCRC1, ERAL1, CCDC22,
MRPL54, COMTD1, COX6A1, ZNF777, PPFIA3, ATP5F1D, LSM2, PPP1R14B, ESPN, PDXP, ASF1B, GRWD1, CFAP298, PAXX, IGSF8, PGP, ACOT2, PSENEN, ZNF784, DYNC2I2, NOC4L, BSCL2, MYPOP, NDUFAB1, ZNF598,
MRPS2, NDUFA11, GADD45GIP1, SDR39U1, KEAP1, HACL2, DUT, DNPEP, ZNF653, ELOB, PPP1R16A, RPLP2, AKT1S1, BSG, MRPL16, ITPA, SMARCD2, FBXL15, RAB40C, SNRNP25, TOMM22, C1orf35, OAF, SARS2, UQCRFS1,
STBD1, MED10, HCCS, ARF5, MRPL28, PSMD3, ADCK5, MRPL58, MRPL24, FARSA, FAHD1, ALG3, THOC7, PFDN6, AGPAT2, GJB1, ELMO3, ADAT3, TRMU, ANKRD39, CCDC137, CDC42EP1, LRRC47, TRAF7, YDJC,
DUS1L, MRM1, XYLT2, POLRMT, ERI3, B4GALT2, RPP25, NDUFA13, TIMM44, PAGR1, NDUFA8, OXLD1, GPR108, PQBP1, C6orf136, PUSL1, PTPA, RNF208, PSRC1, GFER, HOXA7, BRMS1, BCKDHA, LAMTOR4, HSPE1,
NDUFB3, TLCD1, ATG4B, SLC39A4, ZNF628, SNRPA, SGTA, PPP2R1A, SNAPIN, SLX9, PKMYT1, NRTN, NELFB, ATG4D, PNKD, PDK2, ITPKA, ATP5MG, ZNF524, MZT2B, PRADC1, SLC33A2, CNFN, PUF60, PXMP2,
HIGD2A, PRR22, PLP2, RUSC1, KLF16, RPL35, YJU2, ATP5MC3, FPGS, CASKIN2, MDH2, ROM1, SLC67A1-AS, HRAS, NAPRT, AP2S1, TNK1, LHPP, AP1M2, MPND, SF3B6, THAP7, MRPL27, FBXW5, THEM6,
SH3GLB2, SDHAF1, KCNQ4, NACC1, CCAR2, IDH3B, NUTF2, PDHA1, SIGMAR1, NCBP2AS2, LSR, NME2, NAA10, SDHB, TMEM102, SF3B4, MB, TMEM250, PROSER2, DOHH, ALKBH7, MIR1199, TEDC2, PAK4, RFXANK
